KLE
Homo sapiens, Harmonizome dataset COSMIC Cell Line Gene Mutation Profiles

Set type: cell line
Association: gene-cell line associations by mutation of gene in cell line
Measurement: gene mutation by data aggregation

Genes (236):
PCDHGB7, IDH3G, FOXN4, KLHL5, LGALS4, MICAL2, CCM2, HDLBP, SIPA1L3, EHMT1, ZNF74, UGT2A1, MED9, CIP2A, SGO2, RFX2, SHCBP1L, CTCFL, ZXDB, RASGRP3, PPIG, NOLC1, RAB9B, DOCK8, NXPH1,
CCDC144A, MUC4, OXSR1, HLA-C, VRK2, SPAG8, TNK2, PCDHB7, LAMC1, MAGEC1, HLA-DRB1, GABRR1, FAM168B, AKR7A3, FCGBP, ZNF385D, WFS1, GSDMB, ARHGAP5, SLK, ACTB, CDH23, HMMR, NPBWR2, EEPD1,
ARID1B, OR5P2, PACSIN3, NEB, PLEKHH3, MEPCE, ASGR2, RP1, RFTN2, DOCK5, CFAP184, CYBB, ASAP3, PUS3, LAMP1, RAG2, EMC6, NPC1L1, RCBTB1, SCYL1, SGSM3, MTMR9, ADNP, TRAK2, ITGAD,
SIRPB1, SLITRK3, EPB41L4A, PHKB, RAG1, BAIAP3, EDC4, BACE2, YBX3, GYPA, PLEKHG5, EPHB6, CEP192, PNRC2, PROP1, ZNF704, TRIB3, DCST1, HERC2, GYG1, UBA7, ACSS1, TAS2R31, DNM2, PSMD9,
TRAP1, IFT54, CCR6, KRTAP24-1, GPI, DMRT3, ATG12, CARMIL3, SMPD1, TCP10L2, HPS6, DNMT1, SASS6, KIFC3, UCP3, GNAS, PRDM9, PKDCC, CACNA1G, MTHFD1, SARS2, ARHGAP29, IFIT2, APBA1, MRPL3,
LMX1B, CCDC150, ZNF567, SEZ6, COL6A3, ALK, ATP9A, OPCML, TTN, IPO5, VEZT, MYPOP, RBBP4, NCAPG, NCKAP1L, OR11A1, EPHA5, LILRA6, LY75, SLC35A2, LPP, ECH1, HUWE1, DHX30, OTUD6B,
THBS2, ZNF397, ENTHD1, TRIML2, CNTN1, FCRLB, MUC7, RYR3, WDR54, SHKBP1, LRPAP1, GLOD5, IGF2, ASTN2, LAMC3, HNRNPUL1, ATP4A, TRIM43, CNTN5, ZRSR2P1, DNAI7, TP53, ABCC11, ZFP1, CRIP2,
TBL3, ENSA, MDC1, FSCN3, AKAP8L, TEKT4, ARHGAP33, ITGAL, TLE1, CATSPERT, FBXO17, RALYL, TMPRSS3, SKAP2, CFL2, GPR50, PPFIA4, MME, BUB1B, ZNF71, MXRA5, RTTN, TPTE2, SLC4A5, TAF1,
LRP1, ARPC1B, MYO3A, TSPEAR, FBXW7, FGD4, KLHL30, MBOAT4, ARHGAP4, RHOT2, ZSCAN18, ANAPC2, HIBCH, KCNV1, CNTNAP3B, DSP, MUL1, HTR3A, STK38, PRG4, VCPKMT, ALOXE3, KCNA5, ZFP36L1, DNAJC6,
ANKRD36C, CSMD1, TFB2M, GCNT2P1, COX6A1P2, FAAH2, UGT2B28, BUD13, CACNA1S, AMFR, OSBPL3
